GO term: ATP binding
Species: Arabidopsis thaliana
Database: Gene Ontology annotations
Description: Binding to ATP, adenosine 5'-triphosphate, a universally important coenzyme and enzyme regulator.
Identifier: GO:0005524
Synonyms: Mg-ATP binding; MgATP binding
Parent terms: is a adenyl ribonucleotide binding; is a purine ribonucleoside triphosphate binding; is a anion binding
Aspect: molecular function
Evidence codes: HDA high-throughput direct assay; IBA biological aspect of ancestor; IDA direct assay; IEA electronic annotation; ISS sequence or structural similarity

Genes annotated directly (68):
- AT3G45770 (Polyketide synthase, enoylreductase family protein): enables, HDA PMID:17137349
- MTHSC70-2 (mitochondrial HSO70 2): enables, HDA PMID:17137349; IEA
- NFS1 (nitrogen fixation S (NIFS)-like 1): enables, HDA PMID:17137349
- XK-1 (xylulose kinase-1): enables, IDA PMID:27223615; IEA
- HSP60-2 (heat shock protein 60-2): enables, HDA PMID:17137349; IEA
- NAD-ME2 (NAD-dependent malic enzyme 2): enables, HDA PMID:17137349
- ATCS (Citrate synthase family protein): enables, HDA PMID:17137349
- OASC (O-acetylserine (thiol) lyase isoform C): enables, HDA PMID:17137349
- AT2G35120 (Single hybrid motif superfamily protein): enables, HDA PMID:17137349
- GRF3: enables, HDA PMID:17137349; IEA
- MGE1 (Co-chaperone GrpE family protein): enables, HDA PMID:17137349
- mtLPD2 (lipoamide dehydrogenase 2): enables, HDA PMID:17137349
- GR-RBP2 (glycine-rich RNA-binding protein 2): enables, HDA PMID:17137349
- SDH1-1 (succinate dehydrogenase 1-1): enables, HDA PMID:17137349
- LON1 (lon protease 1): enables, HDA PMID:17137349; IEA
- AR192 (Co-chaperone GrpE family protein): enables, ISS
- ALAAT2 (alanine aminotransferase 2): enables, HDA PMID:17137349
- HSP91 (heat shock protein 91): enables, IEA; ISS PMID:8706819
- AT3G45430 (Concanavalin A-like lectin protein kinase family protein): enables, IDA PMID:32345768; IEA
- GR-RBP3 (glycine-rich RNA-binding protein 3): enables, HDA PMID:17137349
- PDK (pyruvate dehydrogenase kinase): enables, IDA PMID:15629119
- LTA3 (Dihydrolipoamide acetyltransferase, long form protein): enables, HDA PMID:17137349
- HSP70 (heat shock protein 70): enables, HDA PMID:17137349; IEA
- ALDH2B4 (aldehyde dehydrogenase 2B4): enables, HDA PMID:17137349
- GSH2 (glutathione synthetase 2): enables, IEA; ISS
- NFU5 (NFU domain protein 5): enables, HDA PMID:17137349
- AT1G51980 (Insulinase (Peptidase family M16) protein): enables, HDA PMID:17137349
- HSP81-2 (heat shock protein 81-2): enables, HDA PMID:17137349; IEA; IBA
- PUR5 (phosphoribosylformylglycinamidine cyclo-ligase, chloroplast / phosphoribosyl-aminoimidazole synthetase / AIR synthase (PUR5)): enables, HDA PMID:17137349
- GLB1 (nitrogen regulatory P-II-like protein): enables, IDA PMID:17913711; IBA
- PUR4 (purine biosynthesis 4): enables, HDA PMID:17137349
- SCO1 (Translation elongation factor EFG/EF2 protein): enables, HDA PMID:17137349
- cpHsc70-1 (chloroplast heat shock protein 70-1): enables, HDA PMID:17137349; IEA
- IVD (isovaleryl-CoA-dehydrogenase): enables, HDA PMID:17137349
- AT2G20420 (ATP citrate lyase (ACL) family protein): enables, HDA PMID:17137349; IEA
- LecRK-I.9 (Concanavalin A-like lectin protein kinase family protein): enables, IDA PMID:24436418; IEA
- CRY1 (cryptochrome 1): enables, IDA PMID:12846824; IDA PMID:17073458; IDA PMID:19327354; IEA
- MDAR6 (monodehydroascorbate reductase 6): enables, HDA PMID:17137349
- AT3G52570 (alpha/beta-Hydrolases superfamily protein): enables, HDA PMID:17137349
- GDH2 (glutamate dehydrogenase 2): enables, HDA PMID:17137349
- GRF5: enables, HDA PMID:17137349; IEA
- AT4G02930 (GTP binding Elongation factor Tu family protein): enables, HDA PMID:17137349
- AT5G06580 (FAD-linked oxidases family protein): enables, HDA PMID:17137349
- AT1G30580 (GTP binding protein): enables, IDA PMID:26912459; IEA
- JAR1 (Auxin-responsive GH3 family protein): enables, IDA PMID:28223489; ISS PMID:12084835
- CR88 (Chaperone protein htpG family protein): enables, HDA PMID:17137349; IEA; IBA
- emb1796 (Pentatricopeptide repeat (PPR) superfamily protein): enables, HDA PMID:17137349
- AT1G45332 (Translation elongation factor EFG/EF2 protein): enables, HDA PMID:17137349
- GLDP2 (glycine decarboxylase P-protein 2): enables, HDA PMID:17137349
- EDA9 (D-3-phosphoglycerate dehydrogenase): enables, HDA PMID:17137349
- CRY2 (cryptochrome 2): enables, IDA PMID:17073458; IEA
- mtHsc70-1 (mitochondrial heat shock protein 70-1): enables, HDA PMID:17137349; IEA
- MK (mevalonate kinase): enables, IEA; ISS
- IDH-V (isocitrate dehydrogenase V): enables, HDA PMID:17137349
- mtLPD1 (mitochondrial lipoamide dehydrogenase 1): enables, HDA PMID:17137349
- AT5G08670 (ATP synthase alpha/beta family protein): enables, HDA PMID:17137349; IEA
- PYR6 (P-loop containing nucleoside triphosphate hydrolases superfamily protein): enables, IDA PMID:9576794; IEA
- HSP60 (heat shock protein 60): enables, HDA PMID:17137349; IEA
- GR-RBP5 (glycine-rich RNA-binding protein 5): enables, HDA PMID:17137349
- GDH1 (glutamate dehydrogenase 1): enables, HDA PMID:17137349
- RCA (rubisco activase): enables, IDA PMID:16822862; IEA
- AlaAT1 (alanine aminotransferas): enables, HDA PMID:17137349
- GRF10 (general regulatory factor 10): enables, HDA PMID:17137349
- ANNAT1 (annexin 1): enables, HDA PMID:17137349
- GR (glutathione reductase): enables, HDA PMID:17137349
- Hsp89.1 (HEAT SHOCK PROTEIN 89.1): enables, HDA PMID:17137349; IEA; IBA
- ACO3 (aconitase 3): enables, HDA PMID:17137349
- NAD-ME1 (NAD-dependent malic enzyme 1): enables, HDA PMID:17137349

Genes annotated directly: enables, IEA (1880):
AT3G63480, AT3G46920, AT3G02065, AT5G67630, BIR1, PSKR1, FC1, AT5G52882, AT1G52540, HA6, Haspin, CIPK16, AtCDC48B, AT1G45000, CDPK1, CDKD1;1, RKF1, ATM2, CRK39, ABCE3, AT3G46340, ABCC13, ARK3, AT4G18950, AT1G73450,
ABCG22, AT3G06620, AT3G26700, CRK32, ATMPK13, RP1, SUB, MAT3, AT1G06840, AT2G32850, AT1G69910, AT3G09440, EMB1290, AT1G29730, UKL4, AT1G16670, AT1G80030, MOL1, RAD51, AT5G03640, AT2G18890, AT5G41310, CKA3, AT1G10490, PERK5,
ACA11, AT2G24360, AT4G33080, RECQI1, AT3G05775, UKL3, ACA10, GHR1, AT5G57710, AT5G61140, PPCK1, AT3G24790, AT1G65070, AT1G18410, AT5G50340, RBK1, ABCG20, GRIK2, CPK18, CRK21, FRA1, AT3G15890, AT1G51790, PSY1R, CLPC1,
SD1-13, AT4G24830, ABCG35, AT3G09620, NAK, MSH6, PRK3, AT3G59750, AT1G24650, AT4G24170, NIK3, AT1G66910, SERK1, AT3G07070, CRK, ABCG41, AT4G39110, CRK15, SRF7, AT3G44050, AT5G35580, ECA3, SRF3, PPK1, AT1G25320,
RECQL2, SMC3, ABCA5, AT1G34420, AT5G58520, AT5G39020, AT5G24080, AT4G09012, AT5G01850, AT4G04180, AKN2, AT1G16760, AT5G59700, PAKRP1, NAP7, AT3G09720, SIK1, STY46, AT3G08870, AT5G06670, CRK3, AT5G22840, CPK34, CLPS5, MEE51,
WNK3, AT5G20050, RAD54, AT4G29050, ABCB7, SPA2, AT3G20530, AT2G29220, BSK7, AT2G40270, AT1G71410, SARK, PIP5K6, BCS1, AT5G65500, AT3G24715, AT5G49470, AT5G58300, AT4G18250, CIPK23, AT2G46850, ABCA1, AT5G63940, ATK3, AT1G56120,
ABCG43, ORC1A, AT5G67200, AT2G30740, IOS1, AT5G26360, AT5G50370, AT2G19410, AT2G17320, AT1G61440, AT1G54680, RKF2, CRK8, ABCG16, CKI1, AT3G04600, AT5G14720, AT3G20150, AT5G53010, AT4G33770, SK41, STI, AT1G18390, AT5G38250, GFA2,
UCN, AT4G32700, RPT6A, AT4G22730, AT3G45410, WAKL5, PKR2, AT2G28590, AT2G03270, AT4G25280, AT3G27870, GRF7, PDK1, SK13, AT5G21222, SNRK2.7, ABCA7, RKF3, PRK5, AT2G47680, AT1G66920, AT3G02880, AT5G17760, TMK1, BSK5,
ABCB6, AT5G50000, CPK7, MLH1, AT3G57120, LpxK, GRIK1, AT5G57480, CRK30, SNRK2.9, ZEU1, AT1G19390, AT2G16750, AT4G18820, AT5G65600, AT3G08840, UKL2, AT3G25840, AT2G40130, RFC2, AT2G14510, AT2G01130, AT2G29000, ABCG8, AT3G61960,
AT1G31910, AT4G31100, WAK3, ftsh10, SOS2, SRF6, AGC1.5, ATN1, CRK19, Nek7, CRK27, AT2G23200, ARCK1, AT4G25390, AT3G51270, AT5G11400, ckl7, AT1G02890, AT3G25490, AT4G28070, AT1G72730, ATK4, HA9, ABCG5, YDA,
ABCB11, PCK2, AT2G42290, KICP-02, SNRK2.3, AT3G57770, GYRB2, APK2A, VAR1, AT3G14840, AT1G08590, AT3G57720, AT4G10010, MYA1, CLPB2, AT2G18193, AT4G13780, PFK6, AT5G60990, AT1G05910, FAB1D, AT1G14390, ALA1, HCF101, AT5G01020,
NP1, FU, AT2G45500, AT1G56050, AT4G11845, AT2G19130, ABCC4, PBL1, PERK14, PERK8, STY8, MEK1, ABCB21, CRK25, AT4G19110, CIPK9, AT3G28520, AT1G59312, AT1G67520, AT1G10850, AT1G73980, PIP5K4, AT1G68420, MIM, AT5G38990,
AT2G24370, PFK3, AT1G64300, AT2G18190, AT5G45430, ycf2, CIPK25, SERK4, AT1G55550, CPN20, AT1G60890, ABCD2, WAKL3, ALA2, AT3G46420, AT4G31230, AT3G30875, CCR4, ckl5, AT4G20790, CHLI2, AT1G62130, AT1G54820, AT3G26560, ABCG25,
TPK1, CLPB4, CIPK8, ABCA8, AT5G60080, CDKB1;2, AT1G18130, AT1G24030, CIPK3, AT5G20000, PFK4, AT1G74330, AT3G16600, RGD3, AT1G72180, PRH75, AT1G61500, EMB1030, RPT2a, AT2G14440, RAD51B, AT2G30730, EDD1, AT4G14350, PRK6,
AT3G56370, AT5G17730, RK3, AT5G25440, HA5, AT1G76370, ABCG21, AT5G18910, ABCG9, AT1G61550, ABCG24, AT1G09620, ftsh9, CHLI1, LIG6, AT1G61590, AT4G22940, AT2G39110, AT4G34500, AT5G50330, GRF1, AT3G51150, CHR4, CPK13, CPK9,
VAB2, PFK5, AT5G22050, AT1G11300, AT2G02780, FAB1C, AT1G63430, AT2G07180, AT1G49180, Cpn60alpha2, AT4G24100, CPK32, AT2G43230, SAM-2, HSP60-3A, ABCB4, AT5G59260, ORG1, CLV1, PIP5K1, ATSPO11-1, CRCK1, HA4, ARK2, AT3G56300,
ABCI21, MCM2, AT3G24530, FAB1B, WAK1, ABCI20, EIF4A-2, AT1G58050, ECA1, PEX6, ABCB18, PCK1, SYNC3, AT1G24290, AT3G02450, AT5G66790, AT5G08110, AT3G50730, AT1G48490, ABCC3, AT1G54280, AT1G21245, AT1G72540, AT3G59350, AT2G42270,
MEE62, ABCG28, AT1G80640, AT2G37690, PEN3, ABCG38, AtCDC48C, AT3G02810, BIK1, AT3G24190, CIPK5, AT3G59830, AT5G55830, DMC1, AT1G29870, AT1G67470, AT1G48430, AT1G14460, AT2G28990, EMB2768, AT1G01450, NAP12, AT4G34220, EMB3144, CRK14,
KAC2, MPK9, ABCI10, CRLK2, AT4G30250, AT1G22720, SPA1, ABCG27, SYD, FTSH11, CPK26, AT5G24430, AT1G70130, AT1G09170, MCM8, CR4, AT1G70110, HERK2, MCCA, CDPK19, CTEXP, GPK1, WNK2, RSY3, CRK6,
AT1G74490, PERK12, AT2G22360, EMB2083, HKL1, PMH2, AT1G73110, AT1G61370, AT3G58570, AT3G58690, AT2G18330, AT4G39960, AT1G25390, ATJ1, AT2G13720, MSH2, ABCA6, SRF8, AT4G28670, NEK3, AT4G26540, AT5G66310, AT4G39050, AT1G51380, GRF8,
CIPK13, KAC1, ABCB27, MPK19, AT1G12000, AT3G57740, ABCG11, ABCB17, WNK4, OVA6, AT1G12460, AT3G05050, AT2G37840, PERK7, AT1G48650, AT3G20200, AT4G29990, CCR1, CDC2, PRK2A, ORC1B, AT1G53420, VAB3, ALB1, AT2G40700,
PBS1, AT4G08170, AT1G51810, AT4G31180, AT2G42550, AT3G59730, ANX2, AT1G26970, AT4G33370, ITPK1, AT5G07140, XPB1, DRH1, OST1, CIPK12, HMA2, AT3G45850, CDKB2;2, CRK12, AT4G27300, emb2458, AT1G27160, PTI1-4, CPK21, RH1,
CRK7, AT1G79620, STRS2, SMC6A, AT5G65530, GSO1, ACA.l, AT4G11730, HMA4, AT4G27680, PERK6, AT1G17540, CDKB2;1, ABCG26, AT1G07870, AT4G30490, AT2G25220, Hsp70b, WEE1, AT1G73460, AT1G13350, CRK37, AT2G01820, HA1, ATKRS-1,
AT5G24970, AT2G40860, ABCB13, WAK5, AT3G50230, CDC48B, AT1G61475, AT4G39280, PKL, PERK15, AT5G38830, ABCB15, AT5G59660, AT1G49100, AT3G62120, AT2G27060, AT1G20920, MPK12, AT1G06750, ERL1, RLK902, GRF9, ABCG10, AT3G46140, At3g63330,
AT2G28960, AT1G54610, AT5G06740, NEK5, CCR2, AT2G44830, MAPKKK13, GRF6, cdc2cAt, ABCC10, AT1G63250, AT3G06630, OVA2, AT5G07150, FER, NP3, CRK41, AT1G47845, AT4G02010, MPK17, AT3G49060, AT3G60180, AT4G05380, AT2G36350, AT4G32208,
AT5G37790, PSKR2, AT3G54460, ABCB5, PIP5K5, AT4G04960, AT3G45330, MTR4, CPK27, CES101, STN7, XIF, ABCG1, WAG2, AT5G27470, AT2G29250, AT3G06480, CRK31, XIG, AT3G60210, RH8, AT5G56790, ERL2, MPK10, MSH5,
ABCG40, AT3G24240, ckl10, ABCG13, RPK1, CDKB1;1, CIPK4, Cpn60beta4, ALA3, AT5G16590, ATSUV3, PRL, AT5G49760, CKA2, MAPKKK15, AT5G28210, CRLK1, APK1A, AT5G16070, AT3G16840, RPT3, AT1G15530, SWI2, AT4G13000, THFS,
AT1G56180, AT3G17770, CIPK21, AT3G59740, AT3G57710, AT1G53430, MKK4, AT5G07620, AT3G30805, AT3G49370, AT1G49250, AT1G33770, AT1G09440, BSK3, AT2G43930, AT4G02630, AHA10, AT3G09830, CDPK9, MAPKKK19, AT1G17160, XIC, AT2G42640, AT5G41730, AT1G11330,
AT2G24990, HSP101, AT1G69730, CPK14, AT5G16900, NP2, AT5G59680, SIP1, VIK, MPK15, AT5G18500, AT2G30940, TOP6B, CTF18, AT2G41820, AT5G48940, AT5G49780, RCK, AT3G01300, ATSMC2, PRK, ATMRK1, AT1G17910, AT3G13690, CCR3,
SECA2, TTN8, AT2G41920, HERK1, PIE1, AT2G36200, SRS2, AT3G21340, CAK1AT, DRD1, MAPKKK20, AT3G28580, AT2G21960, INDH, AT2G43850, PPCK2, AT5G41180, AT5G10880, FC2, AT3G50940, SR1, CHR40, AT2G41890, AT3G03060, AT2G45590,
AT3G47090, CHR38, AT3G53640, AT3G61160, AT1G70250, RFC3, TMKL1, AT1G29720, AT1G26190, BSK11, AT1G68400, CRK34, SKD1, CTR1, ABCG19, AT3G13900, BAM1, SNC4, AT2G42520, AT3G28540, AT3G58760, AT4G17660, AT1G07550, AT4G16680, AT5G45780,
AT5G43020, SRF4, MAP3KA, HSC70-1, ATK1, CDC48C, AT2G37050, WAKL10, ABCC12, BSK6, AT2G31800, AT1G66880, AT4G25160, F2KP, AT1G18160, AT1G65250, SERK5, AT3G25610, AT5G38240, AT5G18700, AT1G72550, AT1G61610, AT5G26150, AT5G10530, LYK3,
BRL3, AT2G15300, AT5G51560, AT1G66830, AT5G61570, AT5G56890, AT5G03140, SRF1, AT2G25530, AT5G60280, CHR24, AT5G12090, RAD5, AT5G18525, STN8, EMB1586, AT1G77620, TES, D6PKL1, PXY, AT1G28180, SIP3, AT3G56760, AT5G16810, POK2,
RSH3, AT5G54910, BRI1, AT1G22870, EIF4A-III, AT1G67890, ESP3, RHL2, CKL6, MSH7, AT1G16260, ACA7, AT1G06700, AT1G17960, AT5G59650, RLK1, MAPKKK16, POK1, HA7, AT1G29740, AT2G33840, ERD2, AT1G61360, AT1G60630, DFC,
UAP56b, BIO1, AT5G39960, CPK1, AT5G45720, AT3G52530, AT1G51850, CPK23, XIH, AT3G19300, PID2, WAKL6, MEKK1, FTSH6, AT4G14480, AT3G03770, AT3G45420, AT1G72760, AT2G17170, STRS1, AT5G15080, HXK3, CDG1, AT1G21730, SNRK2.5,
AT3G60961, VIIIB, CRK26, AT4G23740, FAS4, ABCA9, SK 11, Cpn60beta2, AT3G01490, atpE, MKK8, AT3G61240, AT1G80380, FtsHi1, AT3G17850, BAK1, MPK14, BIN2, PERK10, MPK20, AT2G20470, AT5G63370, RBK2, AT5G14610, AT4G32250,
AT5G39000, MKK9, ftsh4, AT2G34290, AT1G69790, ABCG14, AT1G17230, ERH3, CIPK18, AT1G59171, AT3G58640, CIPK2, AT2G33170, RPT2b, AT3G56050, PERK9, AT2G19400, LECRKA4.2, LIG1, ABCG7, AT3G01085, ZCF125, AT2G46620, AT3G62310, AT4G00960,
CPK30, NCRK, AT4G30350, AT4G31110, IBS1, AT3G03960, AT2G22610, AT5G53960, AT3G11870, AT1G18550, AT4G14330, AT3G46930, ATSK12, HKL3, AT2G23300, AT3G21450, ABCG31, HMA5, AT5G63930, AT4G32000, AT5G51280, AT1G28350, LON4, ABCB12, AME3,
AT4G10730, PANK2, GSK1, AT3G51990, ABCG2, ARA1, AT5G42440, AT4G27290, AT3G45920, AT2G41930, AT1G11410, SNRK2.10, ABCG4, CRK29, CRK5, AT2G45810, AT1G09600, AT5G60930, AT2G39270, AT1G61390, IMK2, AT5G16930, ABCG29, AT2G21300, IPT2,
AT3G10310, Cpn60beta3, MRH1, AT4G24480, GRF4, BIP3, EFR, AT5G43530, P5CS2, emb1027, AT5G60310, HLECRK, AT1G57700, PRK1, AT3G45390, LBA1, AT2G23070, MCM4, CHR5, AT4G37250, MKK7, AT1G56720, AT1G52310, AT5G23910, MURE,
TPK2, AT1G29880, RK1, AT1G11303, CHR8, AT3G46410, XIE, AT1G73860, NEK2, FTSH12, AT1G51890, Hsp70-2, MPK3, ABCC1, BSK1, CRK42, AT4G10390, ABCA2, XIJ, NIK1, AT5G53540, FTSH8, AT1G50410, SOBIR1, AT4G08640,
CDL1, BSK9, XI-I, CDKE;1, TK1a, MKK6, AT2G01210, AT2G43690, AT5G47070, EDR1, PERK13, AT4G36180, HA2, ABCI19, AT5G27510, AT2G37420, AT5G45840, AT2G18530, AT3G32920, ASG3, AT3G53840, AT4G34910, RAD51C, AT2G31010, VPS15,
DFB, ACC2, NEK4, AT1G24510, MCM9, AT1G71810, AT2G47250, AT5G19720, IRE, RECQ4A, AT2G24230, UVH6, AT5G18190, AT5G63410, AT5G10290, AT1G63640, emb1507, EMB2369, HA8, ABCG3, AT1G51830, CPK16, AUR2, AT1G79600, AT1G71280,
AT3G16060, AT3G53590, D6PK, ABCG42, AT1G23100, CRN, AT3G10540, ABCB9, PIP5K9, AT5G27950, HSL1, AT1G11280, VHA-A, RNL, XIB, ATHXK4, AT1G61430, AT2G33730, AT2G40580, AT1G58060, BRL2, AT2G07750, ACA4, MCM3, CDPMEK,
WNK5, CDKC2, AT5G17740, CPK33, SYCO ARATH, AT3G20010, AT2G20635, AT1G70740, CPN60B, HEN2, WNK10, PHOT1, AT3G44850, WAG1, AT2G17530, ABCB3, AT1G42680, ABCA12, AT5G65240, CHR1, GRF2, RPT1A, ABCG12, AT5G11850, EMB1968,
ASG5, TCP-1, MSH1, CHR17, UAP56a, ABCB29, CRK36, AT2G41910, AT2G28940, AT5G57670, CLPB3, RH20, RECQSIM, ckl12, AT5G01890, P5CS1, AT5G23170, AT5G09890, AT1G34300, AT3G02530, AT1G22100, AT1G72460, AT1G55200, AT5G12000, AUR3,
ABCI1, SPA4, SD1-29, EMB3108, AT5G35370, AT1G79570, ABCG39, AT3G19740, AT4G23050, AT3G57940, OVA5, AT5G10020, ZWI, MKK5, ABCB24, AT2G23450, AT1G48220, AT3G57830, AT5G05450, MCM5, RECA2, HXK2, AT1G48210, AT3G24030, ATMPK8,
AT1G61460, AT2G40560, AT5G01290, AT5G24010, ABCB14, SIP4, AT1G27190, AT4G35500, AT1G04280, AT5G35380, AT3G62220, SRPK4, AT1G30640, AT5G02370, AT5G35170, AT2G45340, PERK4, AT1G49580, SNRK2-8, atpB, OVA4, ABCA4, LCBK2, RPK2, D6PKL2,
NS2, GALK, FEI2, AT4G24860, AT3G16565, TTN7, AT5G26830, AT5G60730, AT1G67720, CKL13, AT1G61480, BSK10, PUR2, EMB25, AT1G04210, CAC2, ABCC15, AT4G24790, PERK2, AT4G03230, AT1G11340, AT1G58936, MPK4, DCL1, AT5G65900,
AT4G11900, RECA1, CPN10, AT3G09010, ftsh7, ATM1, RKL1, HSK, J2, AT1G51820, ARSK1, MHK, MRH2, AT5G24100, AT1G72700, AT3G57730, STY17, CIPK7, CIPK20, AT2G24130, MPK11, XPB2, WAKL1, FLS2, RP2,
AT1G45160, PWD, CLPS3, AT5G50180, AT1G70450, PFK2, GSO2, AT3G42850, CRK23, CIPK15, AT2G12200, CRCK2, ACC1, AT1G26130, SRS, AT2G39360, PERK1, MTO3, AT5G35960, AT1G30680, FEI1, SK32, AT1G63660, MPK7, AT5G02070,
CST, AT1G66530, AT1G77030, ALE2, ABCG18, AT4G02420, AT3G46960, MAPKKK18, AT1G16270, RUL1, XRCC2, AT3G49830, AATP1, AT3G50720, AT1G20950, IPK1, AT1G61420, AT4G16970, SYNC1, AT2G35920, NEK1, AT4G35360, AT1G67120, AT1G71530, PEPKR1,
MCM6, AT1G66460, RHS6, CIPK17, FKGP, LYK5, EDA16, AT3G59110, ABCG32, ABCB28, KINESIN-12B, ABCG30, AT3G02060, CPK29, IRE1A, PEPR1, AT1G67000, RK2, CPK6, CK1, HT1, AT5G18610, AT1G43910, AT3G06640, AT4G01330,
AT1G71370, CIPK26, NS1, AT2G30630, AT5G27790, ABCC8, CRK28, AT1G53050, AT1G51805, AT2G01440, AT5G10370, AT5G37450, CRK2, AT1G56140, AT1G65190, J3, ABCG33, FANCM, AT5G06940, AT3G23750, FAB1A, AT3G58510, MLH3, PAA2, AT1G76360,
B120, ATK2, AT4G28650, AT4G36580, AT1G21590, CHL-CPN10, CIP111, ABCA3, PHOT2, AT3G46760, CDPK6, CDKD1;3, GLCAK, ABCB25, AT5G40540, AT2G25790, IRE1-1, WNK6, RFC1, AT2G01460, AT1G01540, CRK38, THE1, AT4G25835, AT5G49770,
AT2G07020, DFD, AT5G07810, SRF2, KEG, AT1G34110, AT3G10350, SERK2, AT2G20050, CPK28, CPK2, PMH1, AT4G01020, AT1G35710, AT2G28620, PANK1, CKL2, ABCC6, AT5G48740, HSP93-III, AT1G76550, ABCG15, HAE, AT2G28970, AT2G17340,
MAPKKK7, ABCG34, AT2G43700, XRCC4, AT1G05120, ABCB19, AT3G28510, AT5G25930, CRK20, VIIIA, AGY1, MKK10, AT4G02480, MPK1, AT3G53380, NIH, AT5G40000, ANX1, AT2G45910, AT1G69990, ABCC2, ERD1, AT1G74360, AT1G07650, NAP5,
ABCG6, ABCB20, AT3G53930, ACA2, AT2G25760, MPK6, CARB, ATPK7, AT5G27290, AT5G59270, AT4G10320, KINESIN-13A, CRK1, AT3G63380, AT1G33260, LYK4, AT5G63630, AT5G54090, AT2G21480, ABO6, AT5G53320, KIPK, BIP1, PDR2, SNRK2.1,
AT5G26110, SMC2, AT1G56145, AT5G58950, AT2G05060, ACA1, AT3G27120, AT3G22750, AT2G19210, MPK2, APK2B, NIK2, AT3G17410, AT3G03940, CHR42, OVA1, AT4G11373, AT5G58150, AT3G29800, AT5G56460, AT5G08680, AT3G57750, ABCG37, HA3, AT4G13190,
AT4G24810, AT3G28040, AT1G61860, LECRKA4.1, AT5G56040, AT3G22910, ckl3, GYRB1, ABCC7, AT3G06980, AT3G19100, TOPII, PEX1, ABCB26, ORC4, AT1G11660, ATMAP4K ALPHA1, AT1G53780, AT3G46400, AT1G10900, MRLK, PFK7, AT2G41970, CIPK22, CRK11,
AT5G26710, BAM3, PID, AT5G11410, cpHsc70-2, AT1G07200, AT5G58540, GCN2, RH36, SSP, HXK1, BRM, AT1G20720, AT3G46370, AT5G14210, AT3G18600, EMB3011, HMA1, FRK1, AT1G11100, EIF4A1, AT1G78530, AT5G51770, UK/UPRT1, AT1G20750,
WNK9, AT1G58643, CDKC;1, MPK5, CERK1, CHR11, MKK2, MSH4, CPK4, SnRK1.3, AT4G04632, AT1G20060, VAB1, APK3, KP1, AT2G28600, CPK25, AT3G09100, AT3G58140, AT4G28000, CPK20, AT1G66930, CRK13, AT2G42960, AT2G36570,
ATK5, AT5G19210, ABCI17, ATSIK, CRK33, AT3G46355, AT3G01820, AT3G02760, AT2G40770, AT3G55550, GalAK, AT4G05340, AT3G17830, DCL3, AT1G11050, AT5G40030, AT1G03740, RLK, AT1G51910, RECA3, KIN10, MAPKKK9, ACDO1, RecQl3, AT4G28350,
LYK2, ABCC14, LON3, AT1G55090, RLK4, PPDK, CPK19, SEX1, AT3G18190, XIK, AT3G15120, AT4G39270, AT1G72250, DCL4, AT1G28390, PK1B, ETL1, AT5G55560, AT3G57700, SD2-5, SNRK2.2, Kin3, AT1G61490, AT1G51620, MEE39,
BSK4, PGP10, AT5G44290, PIP5K2, ABCG23, DCL2, CHR23, CPK17, CPK24, HA11, AT4G33760, AT5G17750, OVA9, AT1G80870, AT3G45790, AT5G38260, AT5G39030, AT1G67580, AT5G08690, HSP70T-2, AT4G16630, ABCG17, AT3G32330, PERK11, AT5G57035,
FTSH1, CRK22, RIPK, PR5K, RIN1, AT5G60090, AT1G17500, S6K2, AT3G28610, AT3G57640, EMS1, NAGK, AT2G04300, SNRK2.4, SPO11-2, BAM2, AT5G16500, AT1G62950, AT3G28600, AT5G63710, HSL2, IKU2, AT1G23700, AT1G67510, AT4G26870,
MSH3, ABCI13, MAPKKK5, AGC1.7, AT5G14470, AT3G11830, WAK2, AT5G51270, AT4G08800, AT3G12020, ACA8, YAK1, PK3, ALATS, CRK40, AT3G10180, PDE340, AT1G07560, AT3G46160, ABCB23, PEPR2, PEPKR2, UKL5, MPK18, AT2G47330,
AT2G29970, ABCB22, AT1G49730, APK4, CKA1, AT1G51860, LECRKA4.3, AT4G02410, AMK2, AT5G11020, AT1G79890, MAPKKK6, MEKK3, AT4G16660, ADK1, AT3G45440, APK, AT5G38210, NEK6, ABCA10, AT3G28570, AT2G40120, AT4G14780, LOS4, AT5G59670,
BIP2, TK1b, AT3G28690, AT1G78940, AT5G57565, AT1G64210, ABCB1, emb1138, AT1G27880, AT1G51870, MAPKKK21, AT4G29450, CRCK3, AT2G12280, VAR2, AT5G61560, EMB2761, AT5G46080, WAKL2, WAK4, CPK15, ABCC5, ABCC9, AT5G60270, BSK8,
AT5G66710, MKK3, AT2G40500, AT3G49650, XID, AT5G61350, ckl4, CDC48, AT5G01950, BSK2, AT1G05700, PERK3, AUR1, MAPKKK17, ATCHR12, AT3G08680, CRK4, AT3G57760, XRCC3, Hsp70-15, CCP1, AT4G24710, AT5G03320, WNK1, AT4G20450,
AT5G62710, SAM1, ITPK4, XIA, RAD51D, RPT4A, AT3G23310, AT3G44610, AT5G63120, PRK4, MYA2, AT5G41680, CIPK1, AT2G26730, CDPK2, DAA1, KIN11, WAKL4, ckl8, CAK4, AT3G53810, AT1G61400, ECA4, ADK, AT3G47110,
AT2G35050, AT4G31250, ERS, PAA1, AT3G15220, HIK, RPT5A, ATCOAE, LRR XI-23, AT3G47570, AT4G08850, WRKY19, RFO1, SPA3, BRL1, AT5G37350, CPN60A, ER, SKdZeta, CPK5, AGC2-1, WNK8, AT4G31170, AT2G23950, AT1G77280,
ABCA11, AT5G05130, AT1G01910, AT2G21380, AT1G68710, RPT5B, AT5G39840, HMA3, HVT1, AT1G79640, MAPKKK14, ATRX, CHR34, XIP1, PIP5K3, PK1, CIPK19, AT1G73660, WNK7, MPK16, AT1G53440, AT5G42490, RAN1, SRF5, CRK24,
AT1G26370, AT5G27550, AT5G42120, ECA2, AT3G13670, chr31, TWN2, AT1G04700, ftsh3, AP4.3A, AT3G45670, AT3G45450, LON2, GLA1, AT5G60320, RECQ4B, AT2G47500, ABCB2, CRK10, ACA9, AT4G38950, CPK22, AT2G16250, AT5G20890, HRS1,
ABCC11, AT1G70430, NBP35, RH39, AT3G47580, RHS16, AT2G19230, CPK31, AT4G35030, AT1G03920, TSL, CHR18, ABCB16, NSF, PFK1, AT1G50140, AT2G17160, AT5G57610, AT1G56130, UCNL, EMB2247, AT1G36005, CRK16, CRK18, AT5G39390,
AT5G61550, INO80, PMS1, AT3G17750, SK42

Genes annotated directly: enables, IEA; IBA (24):
- AT1G79950 (RAD3-like DNA-binding helicase protein)
- ABCI11 (non-intrinsic ABC protein 14)
- AT1G33360 (ATP-dependent Clp protease)
- AAK6 (P-loop containing nucleoside triphosphate hydrolases superfamily protein)
- ABCF4 (general control non-repressible 4)
- ABCD1 (peroxisomal ABC transporter 1)
- ABCF2 (ABC transporter family protein)
- ABCE2 (RNAse l inhibitor protein 2)
- HSP81-3 (heat shock protein 81-3)
- Hsp81.4 (HEAT SHOCK PROTEIN 81.4)
- ABCE1 (RNAse l inhibitor protein 1)
- CLPX (CLP protease regulatory subunit X)
- AT2G07698 (ATPase, F1 complex, alpha subunit protein)
- GYRA (DNA GYRASE A)
- RNR1 (ribonucleotide reductase 1)
- ABCF1 (ABC transporter family protein)
- ATLIG4 (DNA ligase IV)
- atpA (ATP synthase CF1 alpha subunit)
- atp1 (ATPase subunit 1)
- SHD (Chaperone protein htpG family protein)
- HSP90.1 (heat shock-like protein)
- AT5G49840 (ATP-dependent Clp protease)
- ABCF3 (general control non-repressible 3)
- ABCF5 (general control non-repressible 5)

Genes annotated directly: enables, IBA (5):
- AT1G56190 (Phosphoglycerate kinase family protein)
- MIND (septum site-determining protein (MIND))
- PGK (phosphoglycerate kinase)
- PGK1 (phosphoglycerate kinase 1)
- SR (serine racemase)

Shown not to apply (1):
- AT3G28450 (Leucine-rich repeat protein kinase family protein): enables, IDA PMID:24556575
